Organism: Danio rerio
Source: Gene Ontology annotations
Aspect: biological process
Evidence codes: IBA biological aspect of ancestor; IEA electronic annotation

Genes annotated directly (5):
- abcg2d (ATP binding cassette subfamily G member 2 (JR blood group)): involved in, IEA
- rtbdn (retbindin): involved in, IBA
- slc52a3-1 (solute carrier family 52 member 3-1): involved in, IEA; IBA
- slc52a3-2a (solute carrier family 52 member 3-2a): involved in, IEA; IBA
- slc52a3-2b (solute carrier family 52 member 3-2b): involved in, IEA; IBA

GO term: riboflavin transport
The directed movement of riboflavin into, out of or within a cell, or between cells, by means of some agent such as a transporter or pore. Riboflavin (vitamin B2) is a water-soluble B-complex vitamin, converted in the cell to FMN and FAD, cofactors required for the function of flavoproteins.
Identifier: GO:0032218
Parent terms: is a vitamin transport; is a nitrogen compound transport
